Organism: Mus musculus
Source: MSigDB 2026.2.Mm, Mammalian Phenotype Ontology

Members (80):
- Sh3tc2 (SH3 domain and tetratricopeptide repeats 2)
- Cd19 (CD19 antigen)
- Fas (Fas cell surface death receptor)
- Ermn (ermin, ERM-like protein)
- Edaradd (EDAR associated via death domain)
- Ptpre (protein tyrosine phosphatase receptor type E)
- Scn8a (sodium channel, voltage-gated, type VIII, alpha)
- Lgi4 (leucine-rich repeat LGI family, member 4)
- Cd86 (CD86 antigen)
- Pmp22 (peripheral myelin protein 22)
- Pitpna (phosphatidylinositol transfer protein, alpha)
- Mpz (myelin protein zero)
- Canx (calnexin)
- Mbp (myelin basic protein)
- Gars1 (glycyl-tRNA synthetase 1)
- Csf1r (colony stimulating factor 1 receptor)
- Bace1 (beta-site APP cleaving enzyme 1)
- Ifnb1 (interferon beta 1, fibroblast)
- Mag (myelin-associated glycoprotein)
- Acbd5 (acyl-Coenzyme A binding domain containing 5)
- Psap (prosaposin)
- Asah1 (N-acylsphingosine amidohydrolase 1)
- Lpin1 (lipin 1)
- Aire (autoimmune regulator)
- Gjc3 (gap junction protein, gamma 3)
- Cx3cr1 (C-X3-C motif chemokine receptor 1)
- Reep1 (receptor accessory protein 1)
- Slc17a5 (solute carrier family 17 (anion/sugar transporter), member 5)
- H2-D1 (histocompatibility 2, D region locus 1)
- Slc33a1 (solute carrier family 33 (acetyl-CoA transporter), member 1)
- Aspa (aspartoacylase)
- Scarb2 (scavenger receptor class B, member 2)
- Plp1 (proteolipid protein (myelin) 1)
- Pex7 (peroxisomal biogenesis factor 7)
- Cd59a (CD59a antigen)
- Atp8a2 (ATPase, aminophospholipid transporter-like, class I, type 8A, member 2)
- Opa1 (OPA1, mitochondrial dynamin like GTPase)
- Coq9 (coenzyme Q9)
- Cd8a (CD8 subunit alpha)
- Gnptab (N-acetylglucosamine-1-phosphate transferase, alpha and beta subunits)
- Dst (dystonin)
- Ugt8a (UDP galactosyltransferase 8A)
- Arsa (arylsulfatase A)
- Hspg2 (perlecan (heparan sulfate proteoglycan 2))
- Cfap276 (cilia and flagella associated protein 276)
- Tubb4a (tubulin, beta 4A class IVA)
- Tert (telomerase reverse transcriptase)
- Lamc1 (laminin, gamma 1)
- Mgat5b (mannoside acetylglucosaminyltransferase 5, isoenzyme B)
- Eif2b5 (eukaryotic translation initiation factor 2B, subunit 5 epsilon)
- Cxcl10 (C-X-C motif chemokine ligand 10)
- Dhtkd1 (dehydrogenase E1 and transketolase domain containing 1)
- Cd4 (CD4 antigen)
- Scyl1 (SCY1-like 1 (S. cerevisiae))
- Kif14 (kinesin family member 14)
- Stmn1 (stathmin 1)
- Tpp1 (tripeptidyl peptidase I)
- Galc (galactosylceramidase)
- Fgd4 (FYVE, RhoGEF and PH domain containing 4)
- Eef1a2 (eukaryotic translation elongation factor 1 alpha 2)
- Sox10 (SRY (sex determining region Y)-box 10)
- Cisd2 (CDGSH iron sulfur domain 2)
- Slc12a6 (solute carrier family 12, member 6)
- Fig4 (FIG4 phosphoinositide 5-phosphatase)
- C3ar1 (complement component 3a receptor 1)
- Cd300lf (CD300 molecule like family member F)
- Qki (quaking, KH domain containing RNA binding)
- Tenm4 (teneurin transmembrane protein 4)
- Adam22 (a disintegrin and metallopeptidase domain 22)
- Vps54 (VPS54 GARP complex subunit)
- Myd88 (myeloid differentiation primary response gene 88)
- Prf1 (perforin 1 (pore forming protein))
- Npc1 (NPC intracellular cholesterol transporter 1)
- Ndrg1 (N-myc downstream regulated gene 1)
- Lama2 (laminin, alpha 2)
- Gjb1 (gap junction protein, beta 1)
- Fa2h (fatty acid 2-hydroxylase)
- Cp (ceruloplasmin)
- Fasl (Fas ligand)
- Litaf (LPS-induced TN factor)

Gene set: MP_DEMYELINATION
abnormal degeneration or destruction of the myelin sheath that results in the partial absence or patchy, incomplete area of a myelin sheath over all or part of an axon or fiber tract
Exact source: MP:0000921
